arachidonate 8(R)-lipoxygenase activity
Rattus norvegicus, Gene Ontology annotations

Catalysis of the reaction: arachidonate + O2 = (5Z,8R,9E,11Z,14Z)-8-hydroperoxyicosa-5,9,11,14-tetraenoate.

Identifier: GO:0047677
Parent terms: is a oxidoreductase activity, acting on single donors with incorporation of molecular oxygen, incorporation of two atoms of oxygen
Aspect: molecular function
Evidence codes: ISO sequence orthology

Genes annotated directly (1):
- Alox12b (arachidonate 12-lipoxygenase, 12R type): enables, ISO
